Organism: Homo sapiens
Source: Enrichr library PheWeb 2019
Set type: genes mapped to variants associated with a trait
Resource: http://pheweb.sph.umich.edu/

Genes (19):
- ADAM12 (ADAM metallopeptidase domain 12)
- ADGRL3 (adhesion G protein-coupled receptor L3)
- AURKAIP1 (aurora kinase A interacting protein 1)
- BTNL2 (butyrophilin like 2)
- CWC22 (CWC22 spliceosome associated protein)
- DNAH9 (dynein axonemal heavy chain 9)
- EMX2 (empty spiracles homeobox 2)
- ETS1 (ETS proto-oncogene 1, transcription factor)
- LYPLAL1 (lysophospholipase like 1)
- MED6 (mediator complex subunit 6)
- RP11-389E17.1
- SH3GL2 (SH3 domain containing GRB2 like 2, endophilin A1)
- SORCS1 (sortilin related VPS10 domain containing receptor 1)
- SPAG9 (sperm associated antigen 9)
- TAFA5 (TAFA chemokine like family member 5)
- TMEM130 (transmembrane protein 130)
- TSBP1 (testis expressed basic protein 1)
- UBE2E3 (ubiquitin conjugating enzyme E2 E3)
- ZNF85 (zinc finger protein 85)

Gene list: Multiple sclerosis
